mannose-1-phosphate guanylyltransferase (GTP) activity
Arabidopsis thaliana, Gene Ontology annotations

Catalysis of the reaction: alpha-D-mannose 1-phosphate + GTP = diphosphate + GDP-alpha-D-mannose.

Identifier: GO:0004475
Synonyms: GTP:mannose-1-phosphate guanylyltransferase activity
Parent terms: is a guanylyltransferase activity
Aspect: molecular function
Evidence codes: EXP inferred from experiment; IBA biological aspect of ancestor; IEA electronic annotation; IMP mutant phenotype; ISS sequence or structural similarity

Genes annotated directly (3):
- AT4G30570 (Glucose-1-phosphate adenylyltransferase family protein): enables, IEA; IBA
- AT3G55590 (Glucose-1-phosphate adenylyltransferase family protein): enables, IEA; IBA
- CYT1 (Glucose-1-phosphate adenylyltransferase family protein): enables, IMP PMID:10097187; EXP PMID:35677252; IEA; IBA; 1 more
